Organism: Rattus norvegicus
Source: Gene Ontology annotations
Aspect: molecular function
Evidence codes: IEA electronic annotation; ISO sequence orthology

Genes annotated directly (3):
- Dhdh (dihydrodiol dehydrogenase): enables, IEA
- Akr1c2 (aldo-keto reductase family 1, member C2): enables, ISO
- Akr1c1 (aldo-keto reductase family 1, member C1): enables, ISO

GO term: trans-1,2-dihydrobenzene-1,2-diol dehydrogenase activity
Catalysis of the reaction: NADP+ + trans-1,2-dihydrobenzene-1,2-diol = NADPH + catechol.
Identifier: GO:0047115
Parent terms: is a oxidoreductase activity, acting on the CH-CH group of donors, NAD or NADP as acceptor
